microRNA set: sperm annulus (GO:0097227)
Species: Homo sapiens
Database: miEAA, GO Annotations indirect mature

microRNAs (137):
hsa-miR-30a-5p, hsa-miR-4455, hsa-miR-3163, hsa-miR-204-3p, hsa-miR-133a-3p, hsa-miR-3609, hsa-miR-641, hsa-miR-6839-5p, hsa-miR-4748, hsa-miR-652-3p, hsa-miR-4782-5p, hsa-miR-6878-5p, hsa-miR-6760-5p, hsa-miR-587, hsa-miR-2277-5p, hsa-miR-6758-5p, hsa-miR-5706, hsa-miR-574-5p, hsa-miR-6856-5p, hsa-miR-3178, hsa-miR-5087, hsa-miR-141-3p, hsa-miR-511-3p, hsa-miR-4646-5p, hsa-miR-5187-3p,
hsa-miR-8068, hsa-miR-127-3p, hsa-miR-519d-3p, hsa-miR-29b-2-5p, hsa-miR-124-3p, hsa-miR-181c-5p, hsa-miR-6847-3p, hsa-miR-1321, hsa-miR-4680-3p, hsa-miR-4262, hsa-miR-4433b-3p, hsa-miR-8073, hsa-miR-296-3p, hsa-miR-3942-3p, hsa-miR-1911-3p, hsa-miR-4796-3p, hsa-miR-4756-5p, hsa-miR-181b-5p, hsa-miR-181a-5p, hsa-miR-378j, hsa-miR-3194-3p, hsa-miR-877-3p, hsa-miR-3621, hsa-miR-16-5p, hsa-miR-4784,
hsa-miR-3617-5p, hsa-miR-4433a-3p, hsa-miR-8063, hsa-miR-4464, hsa-miR-3143, hsa-miR-15b-5p, hsa-miR-548ah-5p, hsa-miR-23a-3p, hsa-miR-615-3p, hsa-miR-6077, hsa-miR-4727-3p, hsa-miR-4768-3p, hsa-miR-744-5p, hsa-miR-5691, hsa-miR-15a-5p, hsa-miR-143-5p, hsa-miR-4646-3p, hsa-miR-195-5p, hsa-miR-622, hsa-miR-519a-3p, hsa-miR-4739, hsa-miR-5695, hsa-miR-200a-3p, hsa-miR-6867-5p, hsa-miR-21-5p,
hsa-miR-200c-3p, hsa-miR-6733-5p, hsa-miR-3937, hsa-miR-4427, hsa-miR-518c-5p, hsa-miR-6506-5p, hsa-miR-4716-5p, hsa-miR-140-5p, hsa-miR-34a-5p, hsa-miR-543, hsa-miR-6739-5p, hsa-miR-508-5p, hsa-miR-335-5p, hsa-miR-3150b-3p, hsa-miR-519b-3p, hsa-miR-133b, hsa-miR-4460, hsa-miR-526b-3p, hsa-miR-212-5p, hsa-miR-3153, hsa-miR-4733-3p, hsa-miR-106a-5p, hsa-miR-181d-5p, hsa-miR-223-5p, hsa-miR-6718-5p,
hsa-miR-373-3p, hsa-miR-221-5p, hsa-miR-4314, hsa-miR-223-3p, hsa-miR-7152-3p, hsa-miR-3663-5p, hsa-miR-873-5p, hsa-miR-93-5p, hsa-miR-26b-5p, hsa-miR-106b-5p, hsa-miR-429, hsa-miR-200b-3p, hsa-miR-1-5p, hsa-miR-3162-5p, hsa-miR-421, hsa-miR-17-5p, hsa-miR-519c-3p, hsa-let-7b-5p, hsa-miR-135a-3p, hsa-miR-504-3p, hsa-miR-548c-3p, hsa-miR-1-3p, hsa-miR-3925-3p, hsa-miR-7-5p, hsa-miR-4668-5p,
hsa-miR-6815-3p, hsa-miR-3192-5p, hsa-miR-5581-3p, hsa-miR-20b-5p, hsa-miR-4704-5p, hsa-miR-203b-5p, hsa-miR-20a-5p, hsa-miR-2355-3p, hsa-miR-619-5p, hsa-miR-676-3p, hsa-miR-6805-3p, hsa-miR-1306-3p
